Relations of Homo sapiens TNFSF13 in curated interaction databases, through Pathway Commons

TNFSF13 interacts with AGPAT2 (BioGRID) [PMID 33961781]; APP (IntAct) [PMID 32814053]; CAMK1D (IntAct/BioGRID) [PMID 21988832]; CLSTN3 (BioGRID) [PMID 33961781]; DPCD (BioGRID) [PMID 33961781]; DSC2 (BioGRID) [PMID 33961781]; DUSP14 (BioGRID) [PMID 33961781]; FAS (BioGRID/HPRD) [PMID 10706119]; FASTKD3 (BioGRID) [PMID 33961781]; FKBP14 (BioGRID) [PMID 33961781]; FURIN (HPRD) [PMID 11571266]; H2AC20 (BioGRID) [PMID 33961781]; HNF4A (BIND) [PMID 14988562]; HSPA5 (BioGRID) [PMID 33961781]; KRAS (IntAct/BioGRID) [PMID 25640309]; LRRC15 (BioGRID) [PMID 33961781]; PIK3CA (IntAct/BioGRID) [PMID 25640309]; PON2 (BioGRID) [PMID 33961781]; RUVBL1 (BioGRID) [PMID 33961781]; RUVBL2 (BioGRID) [PMID 33961781]; SDC2 (HPRD) [PMID 15846369]; SELENBP1 (BioGRID) [PMID 33961781]; SGTB (IntAct/BioGRID) [PMID 32296183]; SUMF1 (BioGRID) [PMID 33961781]; TNFRSF11B (BioGRID/HPRD) [PMID 10706119].
TNFSF13 interacts with TNFRSF13B (BIND/IntAct/DIP/BioGRID/HPRD) [PMID 10956646, 15542592]; TNFRSF14 (DIP/BioGRID/HPRD) [PMID 10706119]; TNFRSF17 (BIND/HPRD) [PMID 10973284, 15542592, 15846369]; TNFRSF1A (BioGRID/HPRD) [PMID 10706119]; TNFSF13B (BioGRID/HPRD) [PMID 12370363]; TUBB8 (BioGRID) [PMID 33961781]; VSIG8 (BioGRID) [PMID 33961781]; YIF1B (BioGRID) [PMID 33961781].